Gene class: Elevated expression in Pancreatic Adenocarcinoma (TCGA) (cancer)
Species: Homo sapiens
Database: Human Protein Atlas

Genes (242):
- SLC26A9: (group enriched, 9.5 pTPM)
- KCNK16: (cancer enriched, 29.2 pTPM)
- KPNA7: (cancer enhanced, 2.0 pTPM)
- GPR35: (group enriched, 28.6 pTPM)
- ARL14 (ARF like GTPase 14): (cancer enhanced, 40.7 pTPM)
- SLC4A4: (group enriched, 32.3 pTPM)
- CELF3: (group enriched, 9.0 pTPM)
- HSD17B2: (cancer enhanced, 71.9 pTPM)
- CABP7: (cancer enhanced, 5.5 pTPM)
- NXF3: (cancer enhanced, 3.1 pTPM)
- CTRB2: (cancer enriched, 3934.1 pTPM)
- CCL24: (group enriched, 28.8 pTPM)
- BCL2L15 (BCL2 like 15): (cancer enhanced, 23.5 pTPM)
- C22orf42: (group enriched, 1.4 pTPM)
- TUNAR (transmembrane neural differentiation associated intracellular calcium regulator): (group enriched, 2.5 pTPM)
- SVOP: (cancer enhanced, 1.7 pTPM)
- G6PC2: (cancer enriched, 11.9 pTPM)
- NPC1L1: (group enriched, 11.4 pTPM)
- RFLNA: (group enriched, 23.9 pTPM)
- MUCL3 (mucin like 3): (cancer enhanced, 38.4 pTPM)
- CTRL (chymotrypsin like): (cancer enriched, 105.0 pTPM)
- CPA1: (cancer enriched, 3662.4 pTPM)
- CLPS: (cancer enriched, 3026.3 pTPM)
- LCN1: (cancer enhanced, 2.2 pTPM)
- IGFL2: (cancer enhanced, 35.5 pTPM)
- REG4: (group enriched, 920.3 pTPM)
- NOL4 (nucleolar protein 4): (group enriched, 1.9 pTPM)
- CRYBA2: (cancer enriched, 50.8 pTPM)
- TFF1: (cancer enhanced, 1839.0 pTPM)
- COMP: (cancer enhanced, 109.9 pTPM)
- MYO1A: (group enriched, 7.1 pTPM)
- PRSS57: (cancer enriched, 4.2 pTPM)
- C7: (cancer enhanced, 85.4 pTPM)
- SFRP2: (cancer enhanced, 568.1 pTPM)
- TM4SF4: (group enriched, 314.0 pTPM)
- CELA3A: (cancer enriched, 3639.8 pTPM)
- NEUROD1: (group enriched, 8.3 pTPM)
- FEV: (group enriched, 6.4 pTPM)
- SULT1B1: (group enriched, 11.7 pTPM)
- CLDN10: (cancer enhanced, 44.4 pTPM)
- ONECUT1: (group enriched, 1.8 pTPM)
- VSTM2L: (group enriched, 51.8 pTPM)
- SMIM44 (small integral membrane protein 44): (group enriched, 1.7 pTPM)
- MOGAT1: (cancer enhanced, 1.2 pTPM)
- PTF1A: (cancer enhanced, 3.3 pTPM)
- GP2: (cancer enriched, 680.4 pTPM)
- CPA2: (cancer enriched, 713.1 pTPM)
- EPS8L3: (group enriched, 58.8 pTPM)
- CFTR: (group enriched, 43.4 pTPM)
- CR2: (cancer enhanced, 11.2 pTPM)
- TCN1: (cancer enriched, 193.4 pTPM)
- REG1B: (group enriched, 963.9 pTPM)
- ANKRD40CL: (group enriched, 6.2 pTPM)
- MMP11: (cancer enhanced, 539.6 pTPM)
- NIBAN3: (cancer enhanced, 1.4 pTPM)
- CGB7: (cancer enhanced, 1.8 pTPM)
- CRISP2 (cysteine rich secretory protein 2): (cancer enhanced, 2.1 pTPM)
- MMP7: (cancer enhanced, 1152.9 pTPM)
- GJD2: (group enriched, 5.8 pTPM)
- RFX6: (cancer enhanced, 2.8 pTPM)
- SYT4: (cancer enhanced, 6.3 pTPM)
- NTSR1: (cancer enhanced, 1.7 pTPM)
- APLP1: (group enriched, 55.6 pTPM)
- APOBEC1: (group enriched, 2.9 pTPM)
- PPY: (cancer enriched, 2590.2 pTPM)
- TMPRSS15: (group enriched, 2.9 pTPM)
- ITLN1: (group enriched, 73.5 pTPM)
- CIDEC: (cancer enhanced, 11.7 pTPM)
- LRRC66: (cancer enhanced, 3.9 pTPM)
- REG3G: (cancer enriched, 221.7 pTPM)
- COL10A1: (cancer enhanced, 175.8 pTPM)
- TM4SF20: (group enriched, 9.1 pTPM)
- C6orf58: (group enriched, 40.6 pTPM)
- C11orf86: (cancer enhanced, 5.0 pTPM)
- NKX2-2: (group enriched, 12.9 pTPM)
- ST8SIA3: (group enriched, 3.0 pTPM)
- CELA2A: (cancer enriched, 1689.9 pTPM)
- CHST4: (cancer enriched, 17.8 pTPM)
- BCL2L14: (group enriched, 4.0 pTPM)
- B3GALT5 (beta-1,3-galactosyltransferase 5): (cancer enhanced, 10.0 pTPM)
- CTSE: (group enriched, 534.7 pTPM)
- MYO7B: (group enriched, 13.7 pTPM)
- VWA5B2 (von Willebrand factor A domain containing 5B2): (cancer enhanced, 3.0 pTPM)
- VILL: (cancer enhanced, 80.9 pTPM)
- FER1L6: (cancer enhanced, 5.9 pTPM)
- MUC5AC: (group enriched, 23.2 pTPM)
- SHISAL2B: (cancer enriched, 3.7 pTPM)
- RAB3C: (cancer enhanced, 1.4 pTPM)
- PRPH: (group enriched, 7.0 pTPM)
- AMY2A: (cancer enriched, 1235.1 pTPM)
- TTR: (group enriched, 4235.1 pTPM)
- INS-IGF2: (cancer enriched, 5.2 pTPM)
- GPBAR1: (cancer enhanced, 9.5 pTPM)
- ADIPOQ: (group enriched, 3.9 pTPM)
- VSIG2: (cancer enhanced, 124.3 pTPM)
- SYP: (group enriched, 16.8 pTPM)
- SCG3: (group enriched, 23.2 pTPM)
- CGB8 (chorionic gonadotropin subunit beta 8): (group enriched, 11.4 pTPM)
- REG1A: (group enriched, 4301.5 pTPM)
- KIRREL2: (cancer enhanced, 4.0 pTPM)
- KCNMB2: (cancer enhanced, 5.3 pTPM)
- SNAP91: (group enriched, 2.5 pTPM)
- CLCA1: (group enriched, 41.6 pTPM)
- ELANE: (group enriched, 5.4 pTPM)
- DHRS9: (cancer enhanced, 61.7 pTPM)
- HTRA3: (cancer enhanced, 129.9 pTPM)
- CGB3 (chorionic gonadotropin subunit beta 3): (group enriched, 16.5 pTPM)
- GLP2R: (cancer enhanced, 2.4 pTPM)
- FCER2: (cancer enhanced, 4.5 pTPM)
- HAND2: (cancer enhanced, 9.1 pTPM)
- TRPM5: (cancer enhanced, 3.3 pTPM)
- MUC2: (group enriched, 97.2 pTPM)
- GCG: (cancer enriched, 1477.8 pTPM)
- CIST1: (cancer enhanced, 3.3 pTPM)
- UCN3: (group enriched, 21.3 pTPM)
- BPIFA2: (group enriched, 5.4 pTPM)
- CALY: (cancer enriched, 30.9 pTPM)
- ONECUT2: (group enriched, 5.8 pTPM)
- GAST: (group enriched, 99.5 pTPM)
- RBPJL: (cancer enhanced, 5.7 pTPM)
- CRISP3: (group enriched, 93.5 pTPM)
- SST: (cancer enriched, 1707.0 pTPM)
- ISL1: (cancer enhanced, 6.9 pTPM)
- STMN2: (group enriched, 20.0 pTPM)
- SSTR3: (cancer enhanced, 2.8 pTPM)
- CAPN8: (cancer enhanced, 64.6 pTPM)
- PHACTR3: (group enriched, 14.0 pTPM)
- PRSS3: (group enriched, 254.3 pTPM)
- HAS1: (cancer enhanced, 4.1 pTPM)
- TFF2: (group enriched, 759.9 pTPM)
- CCL26: (group enriched, 9.8 pTPM)
- A4GNT: (group enriched, 3.5 pTPM)
- ADAM28: (cancer enhanced, 34.9 pTPM)
- CTRC: (cancer enriched, 166.7 pTPM)
- PDX1: (group enriched, 11.7 pTPM)
- SLC30A8: (group enriched, 39.5 pTPM)
- PTPRN: (group enriched, 72.0 pTPM)
- PTPRH: (cancer enhanced, 26.4 pTPM)
- AQP12A: (cancer enriched, 1.4 pTPM)
- LGALS4: (group enriched, 387.9 pTPM)
- NPSR1: (group enriched, 5.4 pTPM)
- FABP2: (group enriched, 2.6 pTPM)
- VSIG1: (group enriched, 29.0 pTPM)
- MUC6: (cancer enhanced, 16.4 pTPM)
- BTNL8: (group enriched, 9.4 pTPM)
- GPR119: (cancer enriched, 2.7 pTPM)
- RIPPLY2: (group enriched, 2.2 pTPM)
- SCTR: (cancer enhanced, 31.2 pTPM)
- INS: (cancer enriched, 10322.5 pTPM)
- MEP1B: (cancer enriched, 4.7 pTPM)
- CASR: (cancer enhanced, 8.0 pTPM)
- MATN3: (cancer enhanced, 24.9 pTPM)
- SCG2: (group enriched, 84.4 pTPM)
- FAM177B (family with sequence similarity 177 member B): (cancer enhanced, 8.2 pTPM)
- CXCL5: (cancer enhanced, 84.5 pTPM)
- BNIP5: (group enriched, 7.1 pTPM)
- MGAM2: (group enriched, 1.8 pTPM)
- CUZD1: (cancer enriched, 59.6 pTPM)
- MBOAT4 (membrane bound ghrelin O-acyltransferase MBOAT4): (cancer enhanced, 2.5 pTPM)
- PRSS2: (cancer enriched, 4249.7 pTPM)
- REG3A: (cancer enhanced, 2145.9 pTPM)
- MLN: (group enriched, 1.8 pTPM)
- KCNA5: (cancer enhanced, 3.1 pTPM)
- MADCAM1: (cancer enhanced, 4.9 pTPM)
- SCGN: (cancer enhanced, 56.6 pTPM)
- ENSG00000267335: (cancer enhanced, 1.1 pTPM)
- ST18: (group enriched, 1.8 pTPM)
- ANXA10: (group enriched, 114.2 pTPM)
- DUOXA2: (cancer enhanced, 56.4 pTPM)
- NKX6-3: (group enriched, 5.3 pTPM)
- CLDN18 (claudin 18): (group enriched, 178.0 pTPM)
- DMBT1: (group enriched, 132.2 pTPM)
- TMEM179: (cancer enhanced, 7.0 pTPM)
- RETN: (cancer enhanced, 10.2 pTPM)
- MUC13: (group enriched, 110.3 pTPM)
- CTRB1: (cancer enriched, 3062.1 pTPM)
- CAPN9: (cancer enhanced, 11.5 pTPM)
- CHGB: (cancer enriched, 398.6 pTPM)
- SPINK4: (group enriched, 934.5 pTPM)
- PADI1: (cancer enhanced, 6.5 pTPM)
- SYCN (syncollin): (cancer enriched, 544.6 pTPM)
- AQP8 (aquaporin 8): (cancer enhanced, 20.7 pTPM)
- PLA2G10: (group enriched, 42.7 pTPM)
- PLA2G1B: (cancer enriched, 1402.2 pTPM)
- RBP2: (group enriched, 11.1 pTPM)
- CPB1: (group enriched, 3154.8 pTPM)
- ONECUT3: (group enriched, 5.5 pTPM)
- EDN3: (cancer enhanced, 17.3 pTPM)
- CEACAM18: (cancer enhanced, 1.0 pTPM)
- APOBEC2: (cancer enhanced, 5.1 pTPM)
- PNLIP: (cancer enriched, 3428.8 pTPM)
- GCNT3: (cancer enhanced, 107.1 pTPM)
- PLCXD3: (group enriched, 2.8 pTPM)
- NR1I2: (group enriched, 5.1 pTPM)
- ERN2: (cancer enhanced, 32.9 pTPM)
- PAPPA2: (group enriched, 2.8 pTPM)
- PNLIPRP1: (cancer enriched, 125.6 pTPM)
- UNC13A: (group enriched, 2.1 pTPM)
- AMY2B: (cancer enriched, 228.2 pTPM)
- FOXL1: (cancer enhanced, 10.3 pTPM)
- ADCYAP1: (group enriched, 5.0 pTPM)
- SYT8: (cancer enhanced, 33.4 pTPM)
- IAPP: (cancer enriched, 36.8 pTPM)
- ABCC8: (cancer enriched, 23.5 pTPM)
- DUSP26: (cancer enhanced, 8.3 pTPM)
- SERPINA4: (group enriched, 42.0 pTPM)
- LGALS2 (galectin 2): (group enriched, 53.8 pTPM)
- GLP1R: (cancer enhanced, 1.7 pTPM)
- CGB5: (cancer enhanced, 78.4 pTPM)
- PF4 (platelet factor 4): (group enriched, 1.8 pTPM)
- CIROZ: (cancer enriched, 5.4 pTPM)
- GIPR: (cancer enhanced, 12.0 pTPM)
- CHGA: (cancer enhanced, 231.4 pTPM)
- CELA3B: (cancer enriched, 1120.2 pTPM)
- MAB21L2 (mab-21 like 2): (cancer enhanced, 4.4 pTPM)
- ACTL6B: (group enriched, 2.3 pTPM)
- AQP12B: (cancer enriched, 2.8 pTPM)
- CFC1: (cancer enriched, 49.6 pTPM)
- GAD2: (group enriched, 4.5 pTPM)
- TSPAN8: (group enriched, 542.0 pTPM)
- TNNI2: (group enriched, 12.3 pTPM)
- CELA2B: (cancer enriched, 222.1 pTPM)
- SPINK1 (serine peptidase inhibitor Kazal type 1): (cancer enhanced, 3790.1 pTPM)
- ADRA2A: (cancer enhanced, 23.7 pTPM)
- OLFM4: (group enriched, 847.1 pTPM)
- SFRP5: (cancer enhanced, 41.4 pTPM)
- SCG5: (group enriched, 181.3 pTPM)
- VIP: (group enriched, 6.6 pTPM)
- SLC8A2: (cancer enhanced, 3.0 pTPM)
- NMUR2: (group enriched, 3.2 pTPM)
- FFAR1: (cancer enriched, 3.1 pTPM)
- CDK5R2: (cancer enhanced, 3.9 pTPM)
- ITGBL1: (cancer enhanced, 59.8 pTPM)
- PDIA2: (cancer enriched, 63.3 pTPM)
- CEL: (cancer enriched, 1018.6 pTPM)
- RUNDC3A: (group enriched, 10.3 pTPM)
- CALHM3: (group enriched, 3.8 pTPM)
- NKX2-3: (cancer enhanced, 4.4 pTPM)
- PRSS1: (cancer enriched, 3015.8 pTPM)
- SERPINI2 (serpin family I member 2): (cancer enriched, 18.3 pTPM)
- LY6H: (group enriched, 6.9 pTPM)
- TNFSF11: (cancer enhanced, 5.2 pTPM)
